abnormal arytenoid cartilage morphology
Mus musculus, Mouse Genome Informatics, Mammalian Phenotype annotations of single-gene genotypes

any structural anomaly of the paired triangular cartilages located postlaterally at the level of the thyroid cartilage

Identifier: MP:0002257
Synonyms: abnormal cartilago arytaenoidea morphology
Parent terms: is a abnormal laryngeal cartilage morphology
Child terms with annotated genes: arytenoid and cricoid cartilage fusion (1)

Genes whose perturbation gives this phenotype (1):
- Foxc1 (forkhead box C1): Foxc1<ch>/Foxc1<ch>

Further genes annotated to more specific terms (1):
Rspo2
